# intracellular manganese ion homeostasis

Organism: Arabidopsis thaliana
Source: Gene Ontology annotations
Aspect: biological process
Evidence codes: IBA biological aspect of ancestor; IEA electronic annotation; IGI genetic interaction; IMP mutant phenotype

A homeostatic process involved in the maintenance of a steady state level of manganese ions within a cell.

Genes annotated directly (3):
- CAX1 (cation exchanger 1): acts upstream of or within, IMP PMID:16055687 | involved in, IEA
- CAX3 (cation exchanger 3): acts upstream of or within, IGI with CAX1 PMID:16055687 | involved in, IEA
- MTP11 (Cation efflux family protein): acts upstream of or within, IMP PMID:17494768

Genes annotated directly: involved in, IBA (7):
EIN2 NRAMP1 NRAMP2 NRAMP3 NRAMP4 NRAMP5 NRAMP6

Genes annotated directly: involved in, IEA (6):
- AT1G21140 (Vacuolar iron transporter (VIT) family protein)
- AT1G76800 (Vacuolar iron transporter (VIT) family protein)
- AT3G25190 (Vacuolar iron transporter (VIT) family protein)
- AT3G43630 (Vacuolar iron transporter (VIT) family protein)
- AT3G43660 (Vacuolar iron transporter (VIT) family protein)
- VIT1 (vacuolar iron transporter 1)

Identifier: GO:0030026
Synonyms: cellular manganese ion homeostasis
Parent terms: is a intracellular monoatomic cation homeostasis; is a manganese ion homeostasis
